Gene list: fenoterol CTD 00005963
Species: Homo sapiens
Database: Enrichr library DSigDB
Set type: genes related to a drug: targets, kinase assay hits, perturbation signatures and literature links
Resource: http://tanlab.ucdenver.edu/DSigDB/DSigDBv1.0/

Genes (18):
ABCB1, ADRB1, ADRB2, ADRB3, CAT, CXCL8, DRD1, EDNRB, EPO, GLS, LEP, MAPK1, MAPK3, MPO, PTGER2, REN, RGS4, SLC5A7
